Organism: Homo sapiens
Source: Human Phenotype Ontology gene annotations

Genes with this phenotype in their diseases (2):
- ATP6V0A2 (ATPase H+ transporting V0 subunit a2): Wrinkly skin syndrome (ORPHA:2834, obligate)
- CFTR (CF transmembrane conductance regulator): Aquagenic palmoplantar keratoderma (ORPHA:498359, frequent)

Phenotype: Excessive skin wrinkling on dorsum of hands and fingers
Identifier: HP:0007407
Synonyms: Excessive skin wrinkling on back of hands and fingers
Parent terms: is a Excessive wrinkled skin
